Disease: autosomal dominant Emery-Dreifuss muscular dystrophy 5
Species: Rattus norvegicus
Database: Rat Genome Database disease ontology annotations
Description: An Emery-Dreifuss muscular dystrophy that has material basis in an autosomal dominant mutation of the SYNE2 gene on chromosome 14q23.2.
Identifier: DOID:0070250
Synonyms: EDMD5; Emery-Dreifuss muscular dystrophy 5; SYNE2-related condition
Parent terms: is a autosomal dominant disease; is a Emery-Dreifuss muscular dystrophy
Evidence codes: ISO sequence orthology

Genes annotated directly (1):
- Syne2 (spectrin repeat containing nuclear envelope protein 2): ISO from OMIM; ISO from ClinVar PMID:16199547
